Hepatitis C virus subtype 1a E1 protein
Homo sapiens, Enrichr library Virus-Host PPI P-HIPSTer 2020

Set type: human proteins that interact, or are predicted to interact, with a virus or viral protein
Resource: http://phipster.org/

Genes (36):
- ARHGEF11 (Rho guanine nucleotide exchange factor 11)
- ATM (ATM serine/threonine kinase)
- B2M (beta-2-microglobulin)
- BAG3 (BAG cochaperone 3)
- CD8A (CD8 subunit alpha)
- CDK2 (cyclin dependent kinase 2)
- DAAM1 (dishevelled associated activator of morphogenesis 1)
- DIAPH1 (diaphanous related formin 1)
- EGFR (epidermal growth factor receptor)
- ENAH (ENAH actin regulator)
- EP300 (EP300 lysine acetyltransferase)
- ESR1 (estrogen receptor 1)
- EVL (Enah/Vasp-like)
- EZR (ezrin)
- FASLG (Fas ligand)
- FMNL1 (formin like 1)
- FN1 (fibronectin 1)
- GRB2 (growth factor receptor bound protein 2)
- ITGA4 (integrin subunit alpha 4)
- MEX3C (mex-3 RNA binding family member C)
- PDE4D (phosphodiesterase 4D)
- PFAS (phosphoribosylformylglycinamidine synthase)
- SFN (stratifin)
- SRC (SRC proto-oncogene, non-receptor tyrosine kinase)
- SRPK2 (SRSF protein kinase 2)
- STAT1 (signal transducer and activator of transcription 1)
- STAT3 (signal transducer and activator of transcription 3)
- VARS1 (valyl-tRNA synthetase 1)
- WASF1 (WASP family member 1)
- YLPM1 (YLP motif containing 1)
- YWHAB (tyrosine 3-monooxygenase/tryptophan 5-monooxygenase activation protein beta)
- YWHAE (tyrosine 3-monooxygenase/tryptophan 5-monooxygenase activation protein epsilon)
- YWHAG (tyrosine 3-monooxygenase/tryptophan 5-monooxygenase activation protein gamma)
- YWHAH (tyrosine 3-monooxygenase/tryptophan 5-monooxygenase activation protein eta)
- YWHAQ (tyrosine 3-monooxygenase/tryptophan 5-monooxygenase activation protein theta)
- YWHAZ (tyrosine 3-monooxygenase/tryptophan 5-monooxygenase activation protein zeta)
